Organism: Mus musculus
Source: Gene Ontology annotations
Aspect: molecular function
Evidence codes: IBA biological aspect of ancestor; ISO sequence orthology; ISS sequence or structural similarity

Genes annotated directly (7):
- Prl: enables, ISO; IBA
- Gh (growth hormone): enables, ISO
- Prl4a1: enables, IBA; ISS PMID:9389542; ISS PMID:9472921
- Hsd17b7 (hydroxysteroid (17-beta) dehydrogenase 7): enables, ISO
- Prl3d2: enables, IBA; ISO
- Prl3d3: enables, ISO
- Prl3d1: enables, IBA; ISO

Genes annotated directly: enables, IBA (18):
- Prl7b1
- Prl8a9
- Prl3b1
- Prl7a1
- Prl5a1
- Prl8a6
- Prl2c2
- Prl8a8
- Prl2c1
- Prl7a2
- Prl2a1
- Prl2b1
- Prl7c1
- Prl2c5
- Prl7d1
- Prl3c1
- Prl6a1
- Prl2c3

GO term: prolactin receptor binding
Binding to a prolactin receptor.
Identifier: GO:0005148
Parent terms: is a cytokine receptor binding
